Disease: mitochondrial complex V (ATP synthase) deficiency nuclear type 1
Species: Caenorhabditis elegans
Database: Alliance of Genome Resources disease annotations
Description: A mitochondrial complex V (ATP synthase) deficiency that has material basis in mutation in the ATPAF2 gene on chromosome 17p11.
Identifier: DOID:0050768
Synonyms: ATPAF2-related condition; MC5DN1; mitochondrial complex V (ATP synthase) deficiency, ATPAF2 type
Parent terms: is a mitochondrial complex V (ATP synthase) deficiency
Evidence codes: IEA electronic annotation

Associated genes (1):
- Y116A8C.27 (ATP synthase mitochondrial F1 complex assembly factor 2;DUF3800 domain-containing protein): implicated via orthology, IEA based on ATP12 (Sce), ATPAF2 (Hsa)
